Organism: Homo sapiens
Source: Enrichr library PFOCR Pathways 2023
Set type: genes read from a pathway figure of a published paper
Resource: https://pfocr.wikipathways.org/

Genes (9):
DEPTOR MLST8 MTOR PDK1 PTEN RHEB RPS6 TSC1 TSC2

Gene list: PMC5297831 F2
Study: PMC5297831
